Organism: Homo sapiens
Source: Human Phenotype Ontology gene annotations
Further genes annotated only to more specific terms: 389

Genes with this phenotype in their diseases (36):
- BUB1B (BUB1 mitotic checkpoint serine/threonine kinase B): Mosaic variegated aneuploidy syndrome (ORPHA:1052, occasional)
- FGFR1 (fibroblast growth factor receptor 1): Encephalocraniocutaneous lipomatosis (ORPHA:2396, occasional)
- FANCC (FA complementation group C): Fanconi anemia (ORPHA:84, occasional)
- FANCF (FA complementation group F): Fanconi anemia (ORPHA:84, occasional)
- BRIP1 (BRCA1 interacting DNA helicase 1): Fanconi anemia (ORPHA:84, occasional)
- FANCE (FA complementation group E): Fanconi anemia (ORPHA:84, occasional)
- MAD2L2 (mitotic arrest deficient 2 like 2): Fanconi anemia (ORPHA:84, occasional)
- PALB2 (partner and localizer of BRCA2): Fanconi anemia (ORPHA:84, occasional)
- BRCA2 (BRCA2 DNA repair associated): Fanconi anemia (ORPHA:84, occasional)
- FANCA (FA complementation group A): Fanconi anemia (ORPHA:84, occasional)
- FANCG (FA complementation group G): Fanconi anemia (ORPHA:84, occasional)
- BUB3 (BUB3 mitotic checkpoint protein): Mosaic variegated aneuploidy syndrome (ORPHA:1052, occasional)
- FANCB (FA complementation group B): Fanconi anemia (ORPHA:84, occasional)
- TRIP13 (thyroid hormone receptor interactor 13): Mosaic variegated aneuploidy syndrome (ORPHA:1052, occasional)
- CEP57 (centrosomal protein 57): Mosaic variegated aneuploidy syndrome (ORPHA:1052, occasional)
- ROR2 (ROR family WNT receptor 2): Autosomal recessive Robinow syndrome (ORPHA:1507, occasional)
- HDAC4 (histone deacetylase 4): 2q37 microdeletion syndrome (ORPHA:1001, occasional)
- RAD51C (RAD51 paralog C): Fanconi anemia (ORPHA:84, occasional)
- RFWD3 (ring finger and WD repeat domain 3): Fanconi anemia (ORPHA:84, occasional)
- TBX5 (T-box transcription factor 5): Holt-Oram syndrome (ORPHA:392, occasional)
- RAD51 (RAD51 recombinase): Fanconi anemia (ORPHA:84, occasional)
- FAAP100 (FA core complex associated protein 100): Fanconi anemia (ORPHA:84, occasional)
- PIGN (phosphatidylinositol glycan anchor biosynthesis class N): Fryns syndrome (ORPHA:2059, occasional)
- KRAS (KRas proto-oncogene, GTPase): Encephalocraniocutaneous lipomatosis (ORPHA:2396, occasional)
- XRCC2 (X-ray repair cross complementing 2): Fanconi anemia (ORPHA:84, occasional)
- SLX4 (SLX4 structure-specific endonuclease subunit): Fanconi anemia (ORPHA:84, occasional)
- FANCM (FA complementation group M): Fanconi anemia (ORPHA:84, occasional)
- GATA4 (GATA binding protein 4): 8p23.1 microdeletion syndrome (ORPHA:251071, occasional)
- NXN (nucleoredoxin): Autosomal recessive Robinow syndrome (ORPHA:1507, occasional)
- BRCA1 (BRCA1 DNA repair associated): Fanconi anemia (ORPHA:84, occasional)
- FANCI (FA complementation group I): Fanconi anemia (ORPHA:84, occasional)
- UBE2T (ubiquitin conjugating enzyme E2 T): Fanconi anemia (ORPHA:84, occasional)
- FANCD2 (FA complementation group D2): Fanconi anemia (ORPHA:84, occasional)
- FANCL (FA complementation group L): Fanconi anemia (ORPHA:84, occasional)
- BUB1 (BUB1 mitotic checkpoint serine/threonine kinase): Mosaic variegated aneuploidy syndrome (ORPHA:1052, occasional)
- ERCC4 (ERCC excision repair 4, endonuclease catalytic subunit): Fanconi anemia (ORPHA:84, occasional)

Phenotype: Abnormal aortic morphology
An abnormality of the aorta.
Identifier: HP:0001679
Synonyms: Abnormal aorta morphology; Abnormality of the aorta
Parent terms: is a Abnormal systemic arterial morphology; is a Abnormal morphology of the great vessels
Child terms with annotated genes: Coarctation of aorta (161); Overriding aorta (27); Aortic dissection (41); Aortic aneurysm (178); Calcification of the aorta (24); Aortic tortuosity (8); Abnormal aortic arch morphology (81); Aortic atherosclerotic lesion (9); Aortic rupture (2); Abnormal ascending aorta morphology (28); Aortopulmonary collateral arteries (15); Medial degeneration (20)
